Gene set: GOMF_HISTONE_H3K36_TRIMETHYLTRANSFERASE_ACTIVITY
Species: Mus musculus
Database: MSigDB 2026.2.Mm, GO molecular function
Description: histone H3K36 trimethyltransferase activity
Exact source: GO:0140955

Members (6):
Ash1l, Nsd2, Prdm9, Setd2, Setd5, Smyd5
